# JHU-011

Organism: Homo sapiens
Source: Harmonizome dataset Sanger Dependency Map Cancer Cell Line Proteomics
Set type: cell line
Association: gene-cell line associations by differential expression of genes across cell lines
Measurement: protein expression by mass spectrometry

cell line derived from Head and Neck Carcinoma Unknown (Cell Model Passports, SIDM00128)

Higher abundance (100):
- POP1 (POP1 ribonuclease P/MRP subunit)
- ZC3H14 (zinc finger CCCH-type containing 14)
- HLA-C (major histocompatibility complex, class I, C)
- RALY (RALY heterogeneous nuclear ribonucleoprotein)
- SIN3A (SIN3 transcription regulator family member A)
- ILF3 (interleukin enhancer binding factor 3)
- U2SURP (U2 snRNP associated SURP domain containing)
- ATP2B2 (ATPase plasma membrane Ca2+ transporting 2)
- PDCL3 (phosducin like 3)
- SNRPB2 (small nuclear ribonucleoprotein polypeptide B2)
- NUP155 (nucleoporin 155)
- UPF3B (UPF3B regulator of nonsense mediated mRNA decay)
- LENG1 (leukocyte receptor cluster member 1)
- NUP88 (nucleoporin 88)
- RBM15 (RNA binding motif protein 15)
- PML (PML nuclear body scaffold)
- TAPBP (TAP binding protein)
- DHX9 (DExH-box helicase 9)
- NUP160 (nucleoporin 160)
- RCC1 (regulator of chromosome condensation 1)
- NUP98 (nucleoporin 98 and 96 precursor)
- NUP54 (nucleoporin 54)
- PTBP1 (polypyrimidine tract binding protein 1)
- NUP205 (nucleoporin 205)
- TCOF1 (treacle ribosome biogenesis factor 1)
- DHX15 (DEAH-box helicase 15)
- SLC7A5 (solute carrier family 7 member 5)
- AGAP3 (ArfGAP with GTPase domain, ankyrin repeat and PH domain 3)
- THRAP3 (thyroid hormone receptor associated protein 3)
- NUDT16 (nudix hydrolase 16)
- CSNK1A1 (casein kinase 1 alpha 1)
- PNN (pinin, desmosome associated protein)
- HNRNPUL2 (heterogeneous nuclear ribonucleoprotein U like 2)
- TNFAIP2 (TNF alpha induced protein 2)
- EFTUD2 (elongation factor Tu GTP binding domain containing 2)
- SNRNP200 (small nuclear ribonucleoprotein U5 subunit 200)
- NUMA1 (nuclear mitotic apparatus protein 1)
- TBC1D15 (TBC1 domain family member 15)
- SF3B3 (splicing factor 3b subunit 3)
- MAD1L1 (mitotic arrest deficient 1 like 1)
- PRPF6 (pre-mRNA processing factor 6)
- CHERP (calcium homeostasis endoplasmic reticulum protein)
- PRPF8 (pre-mRNA processing factor 8)
- NUP107 (nucleoporin 107)
- SF3B1 (splicing factor 3b subunit 1)
- NUP93 (nucleoporin 93)
- CSTF3 (cleavage stimulation factor subunit 3)
- HNRNPU (heterogeneous nuclear ribonucleoprotein U)
- HRAS (HRas proto-oncogene, GTPase)
- NUP133 (nucleoporin 133)
- MPI (mannose phosphate isomerase)
- PKP3 (plakophilin 3)
- DIDO1 (death inducer-obliterator 1)
- SAP18 (Sin3A associated protein 18)
- PLRG1 (pleiotropic regulator 1)
- TPR (translocated promoter region, nuclear basket protein)
- SLC3A2 (solute carrier family 3 member 2)
- SNRPA1 (small nuclear ribonucleoprotein polypeptide A')
- CSTF1 (cleavage stimulation factor subunit 1)
- RBBP5 (RB binding protein 5, histone lysine methyltransferase complex subunit)
- SF3B4 (splicing factor 3b subunit 4)
- DIAPH3 (diaphanous related formin 3)
- PRPF40A (pre-mRNA processing factor 40A)
- CTNNA2 (catenin alpha 2)
- SCPEP1 (serine carboxypeptidase 1)
- NUP214 (nucleoporin 214)
- DLG1 (discs large MAGUK scaffold protein 1)
- RBM12B (RNA binding motif protein 12B)
- HMG20A (high mobility group 20A)
- LYN (LYN proto-oncogene, Src family tyrosine kinase)
- KLF5 (KLF transcription factor 5)
- DSG2 (desmoglein 2)
- LMNB2 (lamin B2)
- GPATCH8 (G-patch domain containing 8)
- SLTM (SAFB like transcription modulator)
- CDC5L (cell division cycle 5 like)
- ZBTB7A (zinc finger and BTB domain containing 7A)
- ETV6 (ETS variant transcription factor 6)
- NAT10 (N-acetyltransferase 10)
- HNRNPR (heterogeneous nuclear ribonucleoprotein R)
- TOR2A (torsin family 2 member A)
- SF3B6 (splicing factor 3b subunit 6)
- PRPF19 (pre-mRNA processing factor 19)
- NUP188 (nucleoporin 188)
- HNRNPL (heterogeneous nuclear ribonucleoprotein L)
- PABPN1 (poly(A) binding protein nuclear 1)
- SNRNP40 (small nuclear ribonucleoprotein U5 subunit 40)
- TRA2B (transformer 2 beta homolog)
- SF3B2 (splicing factor 3b subunit 2)
- SON (SON DNA and RNA binding protein)
- PTBP3 (polypyrimidine tract binding protein 3)
- ADAR (adenosine deaminase RNA specific)
- KIAA1217 (KIAA1217)
- SMARCA5 (SNF2 related chromatin remodeling ATPase 5)
- VAMP5 (vesicle associated membrane protein 5)
- ILF2 (interleukin enhancer binding factor 2)
- POLR3B (RNA polymerase III subunit B)
- NUP37 (nucleoporin 37)
- SEH1L (SEH1 like nucleoporin)
- RBM14 (RNA binding motif protein 14)

Lower abundance (99):
ABCF1, ABI3BP, ACAD11, ACBD3, APPL1, ATPAF1, BCAM, BCL7B, BRINP2, CASP4, CCDC117, CD19, CGGBP1, CLASP2, CLUH, COA7, COG7, DCPS, DCTN4, EDEM3, EIF4A2, EVC2, FAM114A2, FER1L4, FHL2,
G3BP2, GLOD4, GOPC, GOSR2, GSPT1, HAUS6, HDDC2, HERC4, IKZF3, ITGB5, KIF16B, LAMB2, LIN28B, LOC105375484, LSM14A, MAN2A1, MAP4K4, MAPK14, MEAF6, MEF2A, NACA2, NMD3, NUDCD3, OGFOD3, OSBPL3,
PABPC3, PAPSS1, PBDC1, PDE12, PEF1, PFKFB2, PHGDH, PHPT1, PIGBOS1, PIN1, PLEKHA6, PNKD, PRAMEF7, RABGAP1L, RBPMS, REXO2, RNF114, RPL12, RPL23A, RPL31, RRN3, SAPCD2, SLBP, SMAD4, SMARCAD1,
SPAG5, SPTA1, SRA1, SRP68, STMN3, SYAP1, TGOLN2, THYN1, TIMCC, TIMM8B, TMA16, TNPO3, TPRKB, TRAPPC1, TRMT2B, TSLIG3A, TSR1, TTC33, TTC4, TXLNG, USO1, YBX1, YTHDF3, ZNF428

Link: https://cellmodelpassports.sanger.ac.uk/passports/SIDM00128
